regulation of cysteine-type endopeptidase activity involved in apoptotic process (GO:0043281)
Mus musculus, miEAA, GO Annotations indirect mature

microRNAs (46):
- mmu-miR-1191a
- mmu-miR-124-3p
- mmu-miR-124-5p
- mmu-miR-129-1-3p
- mmu-miR-129-2-3p
- mmu-miR-134-5p
- mmu-miR-138-5p
- mmu-miR-142a-5p
- mmu-miR-150-5p
- mmu-miR-17-5p
- mmu-miR-1896
- mmu-miR-1948-3p
- mmu-miR-1970
- mmu-miR-200c-3p
- mmu-miR-203-3p
- mmu-miR-20a-5p
- mmu-miR-21a-5p
- mmu-miR-23a-3p
- mmu-miR-26a-5p
- mmu-miR-27a-3p
- mmu-miR-290a-5p
- mmu-miR-292a-5p
- mmu-miR-29b-3p
- mmu-miR-3061-3p
- mmu-miR-3064-5p
- mmu-miR-3085-3p
- mmu-miR-3110-5p
- mmu-miR-3112-5p
- mmu-miR-335-3p
- mmu-miR-340-5p
- mmu-miR-376b-3p
- mmu-miR-425-5p
- mmu-miR-466d-5p
- mmu-miR-466i-5p
- mmu-miR-466k
- mmu-miR-466l-5p
- mmu-miR-467a-5p
- mmu-miR-5125
- mmu-miR-599
- mmu-miR-668-3p
- mmu-miR-694
- mmu-miR-709
- mmu-miR-743a-3p
- mmu-miR-743b-3p
- mmu-miR-7b-5p
- mmu-miR-92a-3p
